Gene set: GTEx Pancreas 20-29 vs 70-79
Species: Homo sapiens
Database: Enrichr library GTEx Aging Signatures 2021
Set type: genes differentially expressed between older and younger samples
Resource: https://gtexportal.org/

Up-regulated or higher (250):
AANAT ACER1 ACOXL-AS1 ADAMTS4 AMER2 AMH ANKRD20A8P ANKRD22 APCS AREG ARPP21 ASS1P1 ATCAY ATP5MGP7 B3GAT1 BARHL1 BCL6 BCLAF1P2 BMP7 BMS1P10 BNIP3P1 BRS3 BTNL3 C1QL3 CA9
CACNG7 CALCA CAPN8 CCDC196 CCDC73 CCL11 CCN6 CDH10 CDKN1A CDKN2A CEND1 CGA CH507-42P11.6 CHIT1 CHRM2 CLDN2 CLNK CLVS2 COL2A1 COMP CRABP1 CRISP2 CRISP3 CRP CRYM
CSF3 CTLA4 CXCL5 CYP4F32P DDIT4 DOCK4-AS1 DPF1 DSCAM DSTNP3 DTHD1 DUOX2 DUOXA2 EFCAB13-DT EIF2S3B EIF5AL1 EPHA5 EREG F2RL3 FAM30A FGF5 FGL1 FKBP1C FNDC9 FOSL2-AS1 FOXD4L1
FRMPD3 FSD1 GBA3 GCNT3 GFAP GLB1L3 GLDC GLIS3-AS1 GLRA3 GPAA1P1 GPR15 GPR18 GPR26 GPR3 GPR52 GPR6 H4C5 HBA1 HBA2 HBB HCP5B HEMGN HMGB3P27 IFITM5 IFNG
IL27 INHBB INHBE INSL6 JSRP1 KLRC2 LGSN LHX9 LIMS4 LINC00365 LINC00682 LINC00887 LINC01587 LINC01700 LINC01730 LINC01833 LINC02048 LINC02212 LINC02899 LINGO4 LOC100131939 LOC100134391 LOC100288570 LOC100419356 LOC100421238
LOC100507334 LOC101927745 LOC102724428 LOC105371485 LOC440895 LOC643348 LOC644135 LUZP2 MAP3K2-DT MAP3K5-AS1 MIR124-1HG MIR663AHG MMP1 MMP10 MOBP MOG MRGPRE MTATP6P26 MTND4P9 NEFL NETO1 NEUROD2 NHLH2 NKX6-2 NPIPB2
NPPA NPPB NPY NUGGC ODAM OPTC OR52N4 P2RX5 PAPPA PART1 PCDH8 PCDHB15 PDK4 PDZD9 PLAAT2 PMAIP1 POU4F3 PPP1R8P1 PRH2 PVT1 PYY RAB6C-AS1 RBM20 REN RGS2
RLBP1 RN7SL558P RN7SL851P RNU4-47P RNU6-117P RPL12P10 RPL17P28 RPL21P5 RPL26P4 RPL27AP2 RPL34P10 RPL34P27 RPL37P20 RPS14P1 RPS15AP30 RPS20P6 RPS2P15 RPS2P31 RPS3AP18 RPS4XP3 RPS5P4 RPSAP53 RPSAP61 RSPH6A RTP5
SALL1 SCN1A-AS1 SDK2 SEMA3E SERPINE1 SH3GL3 SHC3 SHH SIX3 SIX3-AS1 SLC22A11 SLC30A10 SLC38A4 SLC4A1 SLC6A15 SLC6A3 SLCO1B3 SLITRK2 SMIM32 SMN2 SMOC1 SNHG27 SNORA21B SNORA66 SNORA9B
SNORD15B SOX2-OT SPMIP3 STC1 STRIT1 SYNDIG1 TAS2R19 TCEAL6 TLCD3B TMC5 TMIGD2 TMPOP2 TNFRSF9 TNIP3 TRIM10 TRIM15 TUBG2 VAX1 VIP VSIG1 WDR87 WTAPP1 YPEL5P2 ZIC1 ZNF648

Down-regulated or lower (250):
STAR OR3D1P LINC01801 MRGPRF-AS1 SFTPA2 LINC00466 PEBP4 PRM2 LOC100507516 ZYG11A ADRA1B ELF5 IQGAP3 CEP55 TP63 AFM FLG KIF4A FOXE1 NFE4 KRT6A KRT14 TDH-AS1 SEMA5B NOX5
LOC401463 HCAR2 LINC01010 RN7SL262P SIGLEC1 MS4A4E DYDC2 TNNT3 KIF20A SH3TC2-DT LOC100421094 GRK3-AS1 PIMREG MARCO UBE2C LOC101928834 CLCA2 NPY1R NCAPH ARL5C ATP12A GTSE1 LINC02026 GSG1 UGT2B17
PAQR9 MYH15 HERC2P5 CYP4F2 MYPN IAPP SCARA5 TPSAB1 SH2D7 GSDMA LOC730668 LOC102724057 MKI67 TLR7 KRTAP1-1 PDZRN4 SPOCD1 CLEC4G PRM1 BPIFC TMPRSS7 ULK4P2 WNT2 RPL3L HOXC-AS1
FRMPD4 COLEC12 DLGAP5 CD5L ZNF488 IVL ASPG DANT2 RNA5SP301 NPY5R CCDC28A-AS1 H4C3 LINC01356 GRK1 KIF18B TRARG1 ANKRD2 NEK2 MKRN3 DTL MME NTF4 SGO1 LOC100996318 TASL
KLHL34 CENPA F9 PITX2 SEPTIN7P3 FCER1A ART3 HTR1E SPRR1A LINC02015 FGD5P1 SIGLEC11 HSD3B2 CRNN FCER2 MAP1LC3C OR7E28P FAM225B KIF18A SPMIP8 RPL6P30 CGB3 PRRT4 LINC02518 CYP11B1
CDK15 LINC02343 LIPF ADAMTS16-DT STYXL2 IGF2 GKN2 ENPP7P6 KLK3 DEFB134 KRT6C TDH VIT CXADRP3 MFAP5 LOC105370105 TMEM235 AMY1C CDC20 TTC16 KCTD4 PRRG3 DEFB119 SLC39A2 DBX2
ANAPC1P1 TNMD GSTA1 TDRG1 CAPN6 PBK BMPR1AP1 CCL18 SLC26A3 MRO LINC01435 ATP5PDP2 SNX31 LINC02177 NR5A1 ADRB3 NOG PAX4 LRRC15 CER1 LOC283299 KRT13 MS4A2 KRT20 PKD1L2
LINC01467 LINC01398 KRT4 PSAPL1 PAH SIGLEC6 ADAMTS16 MEP1A OR4D5 PGA4 LINC01748 POMC CR1 LOC105375924 FAM81B E2F2 ADIPOQ ATP6V0A4 LOC392266 RASSF10 LINC00639 E2F8 COL6A6 FADS6 SUSD5
FAM167A-AS1 ZNF37CP LY6D LINC01305 AARD ALX4 EIF2AP4 GCSAML GAL3ST3 FAM25A RBBP8NL CPXM1 DPYS SLC7A10 RNASE2 LINC01139 SCGB1A1 TMEM52B LETM1P1 PKD2L1 SPRR2D LOC101927040 ADGRF5P1 KRT6B NDUFB4P6
PRL ITPRID1 CIDEA CXCL14 CYP7A1 AGTR2 LEP CLCA4 KRT8P43 LINC01722 SPSB4 CILP LPAR4 CIDEC OLFML2B CYP2B6 RNU6-26P CXCR3 NTN3 CTSG LINC00837 CECR3 RERGL TUBAL3 MTCO3P12
